Noise – Carbon Source Transition 1 iModulon
Bacillus subtilis 168, iModulonDB, dataset nicolas

Function: Likely accounting for noise in the carbon source transition experiments
Category: Uncharacterized
Method: independent component analysis of an RNA expression compendium
Expression variance explained: 0.28%

Member genes:
- S44 (new_101212_101289): intergenic region
- S119 (new_352793_352857): 5'UTR of ycgT
- S208 (new_649828_649902): 5'UTR of groES
- S361 (new_1097850_1097950_c): 5'UTR of gltT
- S363 (new_1105569_1105635_c): 5'UTR of aprE
- S377 (new_1132073_1132144_c): 5'UTR of yhjN
- S432 (new_1264932_1265017_c): 5'UTR of yjcM
- S476 (new_1398413_1398495): 5'UTR of ykoM
- S490 (new_1430625_1430683): 5'UTR of spo0E
- S786 (new_2208781_2208854_c): 3'UTR of yopL
- S878 (new_2415356_2415414_c): 3'UTR of resE
- S940 (new_2589046_2589122): 5'UTR of ispG
- S1005 (new_2736537_2736639_c): 5'UTR of aadK
- S1023 (new_2778420_2778505_c): 5'UTR of yrhH
- S1230 (new_3293360_3293440_c): 5'UTR of besA
- S1239 (new_3301384_3301448_c): 5'UTR of yumB
- S1293 (new_3464210_3464288): 5'UTR of sdpA
- S1360 (new_3649731_3649813_c): 5'UTR of tagO
- S1375 (new_3681277_3681369): 5'UTR of tagA
- S1471 (new_3918262_3918330_c): 5'UTR of qoxA
- S1494 (new_3991968_3992056_c): independent transcript
- S1504 (new_4007659_4007722_c): 5'UTR of yxiT/2
